regulation of mRNA metabolic process (GO:1903311)
Caenorhabditis elegans, WormEnrichr library GO Biological Process AutoRIF Predicted zscore

Set type: genes predicted for the term from their co-expression with genes already linked to it

Genes (200):
Y50D7A.8 pqn-59 pqn-41 scpr-1 K10C3.4 unc-16 mig-38 snrp-200 dhhc-8 gap-3 unc-79 dgk-4 afd-1 mtm-3 zfp-1 jmjd-2 znf-236 ldb-1 F25B4.3 pqn-87 Y79H2A.3 hecd-1 lin-59 unc-26 csnk-1
mtm-10 tbc-13 Y39G10AR.11 cam-1 gpb-1 Y60A3A.11 hmr-1 ssl-1 bug-1 apc-17 daf-1 W03G11.4 eel-1 lin-36 unc-70 rgs-1 atg-9 larp-1 phkb-1 pdzd-8 cls-3 spat-3 Y50D7A.1 fzr-1 let-765
mcd-1 C01F1.6 ptc-1 cnk-1 T24B8.7 mbk-2 nrx-1 fnip-2 gld-4 Y43F8C.3 plx-1 sur-2 daf-19 tsct-2 jnk-1 F28E10.1 ZK287.1 F07C6.4 mrck-1 dock-11 hmp-2 nca-2 B0198.3 nhl-2 lst-6
grk-1 cmtr-1 R04E5.8 tol-1 M03C11.3 pac-1 egl-27 ehs-1 snf-6 rbc-2 taf-6.2 T04C9.1 gogo-1 F54C8.6 hrpu-1 wnk-1 lat-1 bris-1 pis-1 jac-1 dpy-28 W09G3.6 unc-2 pigw-1 set-19
set-16 sma-9 Y92H12BM.1 cbp-1 sax-7 vps-50 maco-1 tres-1 sel-8 set-26 aex-3 unc-33 F41H10.3 sea-2 Y48G1C.8 xpo-1 rskn-1 num-1 src-1 scc-2 unc-73 anoh-2 rga-4 ZK688.5 ceh-6
plx-2 max-2 rom-4 mel-11 mab-20 pqe-1 npp-7 sam-10 miz-1 ten-1 let-526 K09F5.6 pifk-1A nrps-1 lin-13 B0511.12 T28B11.1 gls-1 fmil-1 Y55B1AR.2 csk-1 F10E7.9 dyn-1 efn-4 arid-1
mask-1 tftc-1 dip-2 attf-3 vab-1 zoo-1 bltp-2 zag-1 picd-1 syd-1 rpi-2 par-3 chd-7 smk-1 unc-40 inpp-4B dpy-21 pcf-11 tbc-8 mapk-15 C50F2.2 pqn-20 Y92H12BR.7 ceh-44 ppm-1.D
let-711 qui-1 nlr-1 par-1 daf-5 ama-1 M01B12.4 egrh-3 sup-17 kin-4 Y54G2A.26 spc-1 zfh-2 jip-1 rgs-6 unc-71 ddr-2 spk-1 ing-3 rbm-26 ptp-3 rin-1 unc-34 T11G6.5 magi-1
